Negative regulation of MET activity
Rattus norvegicus, Reactome, Enrichment Map gene sets

Identifier: 10186669
Note: members projected from human orthologs

Genes (21):
Cbl Eps15 Grb2 Hgf Hgs Lrig1 Met Ptpn1 Ptpn2 Ptprj Rps27a Sh3gl1 Sh3gl2 Sh3gl3 Sh3kbp1 Stam Stam2 Ubb Ubbl1 Ubc Usp8
